nuclear thyroid hormone receptor binding
Canis lupus familiaris, Gene Ontology annotations

Binding to a nuclear thyroid hormone receptor.

Identifier: GO:0046966
Parent terms: is a nuclear receptor binding
Aspect: molecular function
Evidence codes: IBA biological aspect of ancestor; IEA electronic annotation

Genes annotated directly (3):
- MED1 (mediator complex subunit 1): enables, IBA; IEA
- NCOR1 (nuclear receptor corepressor 1): enables, IBA; IEA
- TACC1 (transforming acidic coiled-coil containing protein 1): enables, IBA; IEA

Genes annotated directly: enables, IEA (10):
- BRD8 (bromodomain containing 8)
- GTF2B (general transcription factor IIB)
- GTF2H1 (general transcription factor IIH subunit 1)
- MED16 (mediator complex subunit 16)
- MED17 (mediator complex subunit 17)
- MED30 (mediator complex subunit 30)
- NCOA6 (nuclear receptor coactivator 6)
- TAF11 (TATA-box binding protein associated factor 11)
- TAF7 (TATA-box binding protein associated factor 7)
- THRAP3 (thyroid hormone receptor associated protein 3)
